Organism: Homo sapiens
Source: miEAA, miRTarBase mature

microRNAs (1):
hsa-miR-124-3p

microRNA set: CDO1
